Codeine
Homo sapiens, Harmonizome dataset CTD Gene-Chemical Interactions

A morphinane alkaloid found in the opium poppy, Papaver somniferum var. album; has analgesic, anti-tussive and anti-diarrhoeal properties. (Chemical Entities of Biological Interest Ontology, CHEBI_16714)

Link: http://ctdbase.org/detail.go?type=chem&acc=D003061
Set type: chemical
Association: gene-chemical associations by manual literature curation
Measurement: association by literature curation

Genes (10):
- OPRD1 (opioid receptor delta 1)
- OPRM1 (opioid receptor mu 1)
- CYP2D6 (cytochrome P450 family 2 subfamily D member 6 (gene/pseudogene))
- CCL5 (C-C motif chemokine ligand 5)
- CCL2 (C-C motif chemokine ligand 2)
- CES2 (carboxylesterase 2)
- CXCL8 (C-X-C motif chemokine ligand 8)
- CYP3A4 (cytochrome P450 family 3 subfamily A member 4)
- OPRK1 (opioid receptor kappa 1)
- KCNH2 (potassium voltage-gated channel subfamily H member 2)
